microRNA set: Agl
Species: Mus musculus
Database: miEAA, miRTarBase mature

microRNAs (15):
mmu-miR-3062-5p mmu-miR-1903 mmu-miR-709 mmu-miR-706 mmu-miR-3072-3p mmu-miR-1199-5p mmu-miR-339-5p mmu-miR-3082-5p mmu-miR-298-5p mmu-miR-10b-5p mmu-miR-5101 mmu-miR-10a-5p mmu-miR-129-5p mmu-miR-1224-5p mmu-miR-876-5p
